# PMC6716664 F3

Organism: Homo sapiens
Source: Enrichr library PFOCR Pathways 2023
Set type: genes read from a pathway figure of a published paper
Resource: https://pfocr.wikipathways.org/

Genes (13):
BAMBI FST TGFBR3 TGFBR1 CREBBP PITX2 INHBA IFNG SMAD4 CHRD SMAD3 NODAL ACVR2A

Study: PMC6716664
